kinase inhibitor activity
Mus musculus, Gene Ontology annotations

Binds to and stops, prevents or reduces the activity of a kinase.

Identifier: GO:0019210
Parent terms: is a enzyme inhibitor activity; is a kinase regulator activity
Child terms with annotated genes: protein kinase inhibitor activity (87)
Aspect: molecular function
Evidence codes: IBA biological aspect of ancestor; IDA direct assay; IEA electronic annotation; IMP mutant phenotype; ISO sequence orthology; NAS non-traceable author statement

Genes annotated directly (7):
- Socs5 (suppressor of cytokine signaling 5): enables, NAS PMID:9419338
- Rhoh (ras homolog family member H): enables, IEA; ISO
- Ppp2r5a (protein phosphatase 2, regulatory subunit B', alpha): contributes to, IEA; ISO
- Gckr (glucokinase regulatory protein): enables, IMP (has input Gck) PMID:10713097; IBA; ISO; IEA
- Lrp6 (low density lipoprotein receptor-related protein 6): enables, ISO
- Wars1 (tryptophanyl-tRNA synthetase1): enables, ISO
- Socs1 (suppressor of cytokine signaling 1): enables, IDA PMID:9202126; IDA PMID:9889194

Further genes annotated to more specific terms (86):
- Sh3bp5 (SH3-domain binding protein 5 (BTK-associated))
- Wnk1 (WNK lysine deficient protein kinase 1)
- Dus2 (dihydrouridine synthase 2)
- Cep43 (centrosomal protein 43)
- Prex1 (phosphatidylinositol-3,4,5-trisphosphate-dependent Rac exchange factor 1)
- Ankrd42 (ankyrin repeat domain 42)
- Npm1 (nucleophosmin 1)
- Ptprc (protein tyrosine phosphatase receptor type C)
- Gprc5b (G protein-coupled receptor, family C, group 5, member B)
- Cdkn1b (cyclin dependent kinase inhibitor 1B)
- Inca1 (inhibitor of CDK, cyclin A1 interacting protein 1)
- Hspa5 (heat shock protein family A (Hsp70) member 5)
- Cdkn1a (cyclin dependent kinase inhibitor 1A)
- Prkar2a (protein kinase, cAMP dependent regulatory, type II alpha)
- Trib3 (tribbles pseudokinase 3)
- Hexim2 (hexamethylene bis-acetamide inducible 2)
- Cdkn1c (cyclin dependent kinase inhibitor 1C)
- Cdkn2c (cyclin dependent kinase inhibitor 2C)
- Cdkn2a (cyclin dependent kinase inhibitor 2A)
- Spred1 (sprouty protein with EVH-1 domain 1, related sequence)
- Tesk1 (testis specific protein kinase 1)
- Parva (parvin, alpha)
- Cdkn2d (cyclin dependent kinase inhibitor 2D)
- Prkar1b (protein kinase, cAMP dependent regulatory, type I beta)
- Prkar1a (protein kinase, cAMP dependent regulatory, type I, alpha)
- Ptprb (protein tyrosine phosphatase receptor type B)
- Nolc1 (nucleolar and coiled-body phosphoprotein 1)
- Spry1 (sprouty RTK signaling antagonist 1)
- Cdkn2b (cyclin dependent kinase inhibitor 2B)
- Macroh2a1 (macroH2A.1 histone)
- Ibtk (inhibitor of Bruton agammaglobulinemia tyrosine kinase)
- Akt1 (Akt serine/threonine kinase 1)
- Ppef2 (protein phosphatase, EF hand calcium-binding domain 2)
- Ankle2 (ankyrin repeat and LEM domain containing 2)
- Kat2b (K(lysine) acetyltransferase 2B)
- Rasip1 (Ras interacting protein 1)
- Pkib (protein kinase inhibitor beta, cAMP dependent, testis specific)
- Prkar2b (protein kinase, cAMP dependent regulatory, type II beta)
- Trib1 (tribbles pseudokinase 1)
- Smcr8 (Smith-Magenis syndrome chromosome region, candidate 8 homolog (human))
- Dusp19 (dual specificity phosphatase 19)
- Ppp5c (protein phosphatase 5, catalytic subunit)
- Mbip (MAP3K12 binding inhibitory protein 1)
- Gstp1 (glutathione S-transferase, pi 1)
- Inka2 (inka box actin regulator 2)
- Akt1s1 (AKT1 substrate 1)
- Rptor (regulatory associated protein of MTOR, complex 1)
- Htra2 (HtrA serine peptidase 2)
- Camk2n1 (calcium/calmodulin-dependent protein kinase II inhibitor 1)
- Prkrip1 (Prkr interacting protein 1 (IL11 inducible))
- Pkia (protein kinase inhibitor, alpha)
- Hyal2 (hyaluronoglucosaminidase 2)
- Deptor (DEP domain containing MTOR-interacting protein)
- Prex2 (phosphatidylinositol-3,4,5-trisphosphate-dependent Rac exchange factor 2)
- Cit (citron)
- Dusp3 (dual specificity phosphatase 3 (vaccinia virus phosphatase VH1-related))
- Smo (smoothened, frizzled class receptor)
- Tsacc (TSSK6 activating co-chaperone)
- Camk2n2 (calcium/calmodulin-dependent protein kinase II inhibitor 2)
- Spred2 (sprouty-related EVH1 domain containing 2)
- Nck1 (non-catalytic region of tyrosine kinase adaptor protein 1)
- Qars1 (glutaminyl-tRNA synthetase 1)
- Spry4 (sprouty RTK signaling antagonist 4)
- Cav1 (caveolin 1, caveolae protein)
- Spry3 (sprouty RTK signaling antagonist 3)
- Hspb1 (heat shock protein family B (small) member 1)
- Cib1 (calcium and integrin binding 1)
- Dnajc3 (DnaJ heat shock protein family (Hsp40) member C3)
- Itprip (inositol 1,4,5-triphosphate receptor interacting protein)
- Spry2 (sprouty RTK signaling antagonist 2)
- Atad3a (ATPase family, AAA domain containing 3A)
- Dusp22 (dual specificity phosphatase 22)
- Rab13 (RAB13, member RAS oncogene family)
- Socs3 (suppressor of cytokine signaling 3)
- Pja2 (praja ring finger ubiquitin ligase 2)
- Gskip (GSK3B interacting protein)
- Pak1ip1 (PAK1 interacting protein 1)
- Casp3 (caspase 3)
- Pkig (protein kinase inhibitor, gamma)
- Ahsg (alpha-2-HS-glycoprotein)
- Prkch (protein kinase C, eta)
- Inka1 (inka box actin regulator 1)
- Prkag2 (protein kinase, AMP-activated, gamma 2 non-catalytic subunit)
- Hexim1 (hexamethylene bis-acetamide inducible 1)
- Rack1 (receptor for activated C kinase 1)
- Ywhab (tyrosine 3-monooxygenase/tryptophan 5-monooxygenase activation protein, beta polypeptide)
